Organism: Mus musculus (genes given as human orthologs)
Source: Harmonizome dataset MPO Gene-Phenotype Associations
Set type: phenotype
Association: gene-phenotype associations from phenotyping studies of knockout mice
Measurement: association by various assays depending on phenotype

Genes (99):
- C3 (complement C3)
- STING1 (stimulator of interferon response cGAMP interactor 1)
- SIRT3 (sirtuin 3)
- IRAK2 (interleukin 1 receptor associated kinase 2)
- IL10 (interleukin 10)
- HSPB8 (heat shock protein family B (small) member 8)
- CRH (corticotropin releasing hormone)
- TOLLIP (toll interacting protein)
- INPP5D (inositol polyphosphate-5-phosphatase D)
- TBK1 (TANK binding kinase 1)
- TXNDC2 (thioredoxin domain containing 2)
- IFNGR1 (interferon gamma receptor 1)
- NFKBIB (NFKB inhibitor beta)
- CAV1 (caveolin 1)
- CD14 (CD14 molecule)
- PILRB (paired immunoglobin like type 2 receptor beta)
- FOXP3 (forkhead box P3)
- IL18 (interleukin 18)
- PTGER4 (prostaglandin E receptor 4)
- THBD (thrombomodulin)
- SMG1 (SMG1 nonsense mediated mRNA decay associated PI3K related kinase)
- PGLYRP2 (peptidoglycan recognition protein 2)
- LEPR (leptin receptor)
- MC4R (melanocortin 4 receptor)
- TRADD (TNFRSF1A associated via death domain)
- C3AR1 (complement C3a receptor 1)
- PRKAB1 (protein kinase AMP-activated non-catalytic subunit beta 1)
- IRF5 (interferon regulatory factor 5)
- BAG4 (BAG cochaperone 4)
- PELI1 (pellino E3 ubiquitin protein ligase 1)
- ING4 (inhibitor of growth family member 4)
- LYN (LYN proto-oncogene, Src family tyrosine kinase)
- TRAFD1 (TRAF-type zinc finger domain containing 1)
- IL27RA (interleukin 27 receptor subunit alpha)
- TNF (tumor necrosis factor)
- SPP1 (secreted phosphoprotein 1)
- F3 (coagulation factor III, tissue factor)
- PCSK1 (proprotein convertase subtilisin/kexin type 1)
- NLRP3 (NLR family pyrin domain containing 3)
- CTSC (cathepsin C)
- ARID5A (AT-rich interaction domain 5A)
- SCARB1 (scavenger receptor class B member 1)
- ITGB2 (integrin subunit beta 2)
- CXCL6 (C-X-C motif chemokine ligand 6)
- ARRB2 (arrestin beta 2)
- NMU (neuromedin U)
- CEBPB (CCAAT enhancer binding protein beta)
- TIPE2 (TNF alpha induced protein 8 like 2)
- PTPN6 (protein tyrosine phosphatase non-receptor type 6)
- SIGLEC1 (sialic acid binding Ig like lectin 1)
- ENPP2 (ectonucleotide pyrophosphatase/phosphodiesterase 2)
- ADORA2B (adenosine A2b receptor)
- TBC1D23 (TBC1 domain family member 23)
- CXCR2 (C-X-C motif chemokine receptor 2)
- FOXN1 (forkhead box N1)
- NCKAP1L (NCK associated protein 1 like)
- UNC93B1 (unc-93B1 regulator of TLR signaling)
- CD19 (CD19 molecule)
- LIF (LIF interleukin 6 family cytokine)
- IL1R1 (interleukin 1 receptor type 1)
- NLRC3 (NLR family CARD domain containing 3)
- MIR122 (microRNA 122)
- IL1RN (interleukin 1 receptor antagonist)
- MEP1A (meprin A subunit alpha)
- RAB27A (RAB27A, member RAS oncogene family)
- IL6ST (interleukin 6 cytokine family signal transducer)
- TP53 (tumor protein p53)
- LRRC4C (leucine rich repeat containing 4C)
- FOS (Fos proto-oncogene, AP-1 transcription factor subunit)
- IRAK4 (interleukin 1 receptor associated kinase 4)
- CLIC4 (CLIC family member 4)
- IFIT2 (interferon induced protein with tetratricopeptide repeats 2)
- NCOA3 (nuclear receptor coactivator 3)
- C5AR1 (complement C5a receptor 1)
- POMC (proopiomelanocortin)
- FLT3 (fms related receptor tyrosine kinase 3)
- TNFRSF1A (TNF receptor superfamily member 1A)
- IFNG (interferon gamma)
- LDLR (low density lipoprotein receptor)
- TICAM1 (TIR domain containing adaptor molecule 1)
- IL10RA (interleukin 10 receptor subunit alpha)
- SMAD3 (SMAD family member 3)
- RAMP1 (receptor activity modifying protein 1)
- USP18 (ubiquitin specific peptidase 18)
- DUSP1 (dual specificity phosphatase 1)
- NFE2L2 (NFE2 like bZIP transcription factor 2)
- MAVS (mitochondrial antiviral signaling protein)
- MEFV (MEFV innate immunity regulator, pyrin)
- ASH1L (ASH1 like histone lysine methyltransferase)
- MYD88 (MYD88 innate immune signal transduction adaptor)
- LAT2 (linker for activation of T cells family member 2)
- IRF1 (interferon regulatory factor 1)
- PRF1 (perforin 1)
- NLRX1 (NLR family member X1)
- RHBDD3 (rhomboid domain containing 3)
- BBS12 (Bardet-Biedl syndrome 12)
- STX11 (syntaxin 11)
- TLR4 (toll like receptor 4)
- SERPINE1 (serpin family E member 1)

Gene list: abnormal circulating interleukin-6 level
anomaly in the amount in the blood of a cytokine that stimulates the growth and differentiation of B-cells and is also a growth factor for hybridomas and plasmacytomas, and is produced by many different cells including T-cells, monocytes and fibroblasts (Mammalian Phenotype Ontology, MP_0008595)
Link: http://www.informatics.jax.org/searches/Phat.cgi?id=MP:0008595
